Relations of Homo sapiens RTEL1 in MSigDB transcription factor motif sets, through Pathway Commons

RTEL1 has its expression controlled by GABPA; GABPB2.